N-terminal peptidyl-glycine N-myristoylation (GO:0018008)
Mus musculus, miEAA, GO Annotations indirect mature

microRNAs (2):
mmu-miR-9-5p, mmu-miR-425-5p
